Gene list: somite development
Species: Homo sapiens
Database: Harmonizome dataset GO Biological Process Annotations 2023
Description: The progression of a somite from its initial formation to the mature structure. Somites are mesodermal clusters that are arranged segmentally along the anterior posterior axis of an embryo. (Gene Ontology, GO_0061053)
Link: http://amigo.geneontology.org/amigo/term/GO_0061053
Set type: biological process
Association: gene-biological process associations from curated gene annotations
Measurement: association by literature curation

Genes (9):
PTCH1, SFRP2, MEOX1, SHH, MTHFD1, LOXL3, IHH, PPP2R3A, SMO
